Relations of Homo sapiens LOX in MSigDB transcription factor motif sets, through Pathway Commons

LOX has its expression controlled by AR; CDX2; ESR1; FOXD1; FOXO4; HLF; IRF1; IRF7; LEF1; MECOM; MEF2A; NF1; NR3C1; PAX2; PDX1; PGR; POU2F1; POU3F2; SMAD3; TEF.